# ZNF879 (zinc finger protein 879)

Organism: Homo sapiens
Source: ChEA3 tissue library, endocrine glands
Content: genes co-expressed with the factor in samples of this tissue

Co-expressed genes (300):
TMPRSS7, MTCO2P2, EEF1GP3, HERPUD2, CCT8P1, PHACTR3, SLC6A4, H3P36, MTHFD2P2, FAM47B, DAOA, RP11-797H7.1, COX4I1P2, HSPB2-C11orf52, GOLGA6L1, HSPB2, CYP51A1P1, SLC7A10, ARF1P2, TCF7L2, EEF1GP7, RP11-111F16.2, RP11-9D8.1, UBE2F-SCLY, ST13P15,
TPK1, VWA2, ZNF670-ZNF695, GAPDHP62, SH2D3C, RP1-228H13.1, RPS12P26, RASA2, SLC30A3, CFAP20DC, RP11-613F7.1, KIRREL3, RP4-803A2.1, RP11-57C19.2, QNG1, CYP2R1, NDNF, MDGA1, IRGM, ALOX15, GLIPR1L2, CTF1, LDHAL6A, LTO1, HHIPL1,
TIMM10B, RPS27P29, REEP2, FOLH1, ZBP1, ANAPC13, CMPK2, CMSS1, RP3-403A15.5, HSPE1P10, CUL9, CADPS, SPATA2L, CA6, PAOX, SIRPB2, DENND2A, SNCAIP, PAQR7, SPATA31C1, MTND2P16, LYRM9, REEP6, DYNC1I2, JTB,
RAB42, RABAC1, APOF, CCDC196, MTND5P9, RPL21P8, PODNL1, RHBDD1, ZNF114, ADGRF2P, ANKEF1, AC092933.4, DAPK1, POLR2J4, MLKL, WNT9B, ARHGEF28, ATMIN, TPRG1, C9orf72, CTC-543D15.1, RP11-294O2.1, SDR42E1, TMC7, RPS4XP17,
STMN3, SPNS2, TRIM7, SCN3B, TCERG1, GTPBP3, SETD4, ITK, OPRD1, ZNF366, POU6F1, PAK3, POMGNT1, SMIM11, IGHVII-44-3, RP4-701O16.5, ZFP14, BCL2L14, RP11-7D5.2, LRRTM1, PLS1, AP005901.1, MAMDC4, HOOK2, PPIL6,
RP11-544A12.5, LRP3, FSD1L, CYB5R4, LIN7B, SIDT1, ILKAP, TIGAR, LANCL3, INTS10, NRN1L, TSPAN10, MAS1, RPL23AP74, RPL21P135, RCSD1, PDE6A, NPM1P34, RTBDN, MTCL1, DNAJC18, NME4, MAN1A2, RAB37, CFAP263,
C5AR2, TUSC3, TMEM217, RP5-961K14.2, ABHD1, RPP38, C2orf92, SHISAL2A, ABCB9, DYNC2LI1, PLEK2, GID4, DMBX1, DENND2C, ZFX, CXCR2, EIF4EBP2, ACOT13, TMED1, GIPC2, DSN1, NPC1L1, PRSS27, DENND6A, PCTP,
TPGS1, ZFR2, MAN1B1, STX5, KLHL33, PITPNM3, RP11-203F10.6, SYT16, NOL12, AC004453.8, OR1AB1P, RAB3IP, CCT8, CARD8, NUP42, DYNC2H1, PGM2L1, PLEKHH2, WDR55, NDUFB6, MTND1P9, GJD2, ABCA17P, GNL3L, PTGR2,
SPTSSA, VPS52, RP11-467J12.4, ZNF180, RP13-198D9.4, METTL15, KCNA7, IRF4, SFXN2, ABCB7, AP2S1, GAPDHP72, TAOK3, RP11-515E23.1, NPM1P18, PRPSAP1, LLPH, GALNT9, SERPINA10, RPL7P47, PNPLA5, TP53INP2, AL354822.1, PPP1R13L, C6orf141,
SEC14L4, CES4A, RABL2B, SPACA9, ACP6, CEP78, MAP3K10, RAD51D, UBE2V2, TMEM239, FOXI3, NCMAP, SSPOP, BAIAP2L1, REXO1L1P, RP11-553N16.1, TMEM130, NBPF3, TMEM213, RPL21P33, KCNB1, CAMKK1, LMBR1L, METTL22, HEMK2,
METTL25B, KDM4A, RP11-339B9.1, FAIM, NFAM1, ZDHHC15, RP11-330L19.2, GFUS, CYP20A1, DNM2, CPT1C, RP11-473P24.2, TMA16, TRIM46, SLC45A3, DPH6, EXOSC2, ZNF527, AGPAT3, SLC2A11, ZNF606, MYO18A, GRM3, CTB-134H23.3, ARID2,
MPP4, PRELP, LHFPL5, ITIH5, SGSM1, COL28A1, ZNF397, PTGES3L, CD3G, PEAK3, CTC-451P13.1, PIWIL2, EPB41L4A, FTH1P3, PUS10, RRP1, DCAF16, PEX16, ZSCAN5A, ANKUB1, PSMC6, RPL3P6, AK7, POLR3K, ZNF573
